Organism: Rattus norvegicus
Source: PANTHER Pathway, Enrichment Map gene sets
Note: members projected from human orthologs

Genes (3):
- Bcat1 (branched chain amino acid transaminase 1)
- Bcat2 (branched chain amino acid transaminase 2)
- Hacl2 (2-hydroxyacyl-CoA lyase 2)

Pathway: Isoleucine biosynthesis
Identifier: P02748
